# oxalate metabolic process

Organism: Mus musculus
Source: Gene Ontology annotations
Aspect: biological process
Evidence codes: IEA electronic annotation; ISO sequence orthology

The chemical reactions and pathways involving oxalate, the organic acid ethanedioate.

Genes annotated directly (1):
- Hoga1 (4-hydroxy-2-oxoglutarate aldolase 1): involved in, IEA; ISO

Identifier: GO:0033609
Synonyms: ethanedioate metabolic process; ethanedioic acid metabolic process; oxalate metabolism; oxalic acid metabolic process
Parent terms: is a dicarboxylic acid metabolic process
